# MFAP4

Organism: Homo sapiens
Source: Harmonizome dataset Pathway Commons Protein-Protein Interactions
Set type: interacting protein
Association: protein-protein associations from low-throughput or high-throughput protein-protein interaction data
Measurement: association by data aggregation

microfibrillar-associated protein 4. This gene encodes a protein with similarity to a bovine microfibril-associated protein. The protein has binding specificities for both collagen and carbohydrate. It is thought to be an extracellular matrix protein which is involved in cell adhesion or intercellular interactions. The gene is located within the Smith-Magenis syndrome region. Two transcript variants encoding different isoforms have been found for this gene. [provided by RefSeq, Nov 2010] (NCBI Entrez Gene Database, 4239)

Genes (81):
- DNAJA1 (DnaJ heat shock protein family (Hsp40) member A1)
- TUBA4A (tubulin alpha 4a)
- WBP4 (WW domain binding protein 4)
- TUBB6 (tubulin beta 6 class V)
- ACTC1 (actin alpha cardiac muscle 1)
- H2AC7 (H2A clustered histone 7)
- RPL12 (ribosomal protein L12)
- HNRNPUL2 (heterogeneous nuclear ribonucleoprotein U like 2)
- RPS17 (ribosomal protein S17)
- RPL11 (ribosomal protein L11)
- KMT5C (lysine methyltransferase 5C)
- H2BC7 (H2B clustered histone 7)
- RPL27A (ribosomal protein L27a)
- HSPA5 (heat shock protein family A (Hsp70) member 5)
- RPL30 (ribosomal protein L30)
- TUFM (Tu translation elongation factor, mitochondrial)
- OFD1 (OFD1 centriole and centriolar satellite protein)
- TUBA1C (tubulin alpha 1c)
- PPP1CA (protein phosphatase 1 catalytic subunit alpha)
- HSP90AB1 (heat shock protein 90 alpha family class B member 1)
- MCM7 (minichromosome maintenance complex component 7)
- TUBA1A (tubulin alpha 1a)
- EEF1A1 (eukaryotic translation elongation factor 1 alpha 1)
- CBX3 (chromobox 3)
- H3-4 (H3.4 histone, cluster member)
- MATR3 (matrin 3)
- SPG7 (SPG7 matrix AAA peptidase subunit, paraplegin)
- SLC25A5 (solute carrier family 25 member 5)
- CAPNS1 (calpain small subunit 1)
- RPLP1 (ribosomal protein lateral stalk subunit P1)
- TUBA1B (tubulin alpha 1b)
- SPTAN1 (spectrin alpha, non-erythrocytic 1)
- RPS5 (ribosomal protein S5)
- MYLK2 (myosin light chain kinase 2)
- HSPA8 (heat shock protein family A (Hsp70) member 8)
- SLC25A3 (solute carrier family 25 member 3)
- RPS3A (ribosomal protein S3A)
- TP53 (tumor protein p53)
- MYH14 (myosin heavy chain 14)
- HNRNPU (heterogeneous nuclear ribonucleoprotein U)
- FBN1 (fibrillin 1)
- RPS25 (ribosomal protein S25)
- RPS4Y1 (ribosomal protein S4 Y-linked 1)
- XRCC6 (X-ray repair cross complementing 6)
- IQGAP1 (IQ motif containing GTPase activating protein 1)
- RPLP0 (ribosomal protein lateral stalk subunit P0)
- HTR7 (5-hydroxytryptamine receptor 7)
- S100A2 (S100 calcium binding protein A2)
- MYH9 (myosin heavy chain 9)
- TUBA8 (tubulin alpha 8)
- AURKA (aurora kinase A)
- RPS11 (ribosomal protein S11)
- CAD (carbamoyl-phosphate synthetase 2, aspartate transcarbamylase, and dihydroorotase)
- RNF115 (ring finger protein 115)
- H4C6 (H4 clustered histone 6)
- ACTBL2 (actin beta like 2)
- RPS18 (ribosomal protein S18)
- TUBB (tubulin beta class I)
- HSP90AA1 (heat shock protein 90 alpha family class A member 1)
- RPS15A (ribosomal protein S15a)
- CBX5 (chromobox 5)
- TNKS (tankyrase)
- SUPT16H (SPT16 homolog, facilitates chromatin remodeling subunit)
- ACTB (actin beta)
- GRB2 (growth factor receptor bound protein 2)
- GTF2I (general transcription factor IIi)
- RPL23 (ribosomal protein L23)
- SSB (small RNA binding exonuclease protection factor La)
- DHX9 (DExH-box helicase 9)
- TUBB3 (tubulin beta 3 class III)
- HSPD1 (heat shock protein family D (Hsp60) member 1)
- RPL23A (ribosomal protein L23a)
- RPS3 (ribosomal protein S3)
- TUBB1 (tubulin beta 1 class VI)
- SFPQ (splicing factor proline and glutamine rich)
- SFTPD (surfactant protein D)
- RPS13 (ribosomal protein S13)
- XRCC5 (X-ray repair cross complementing 5)
- PFKP (phosphofructokinase, platelet)
- TUBB2A (tubulin beta 2A class IIa)
- CALM1 (calmodulin 1)

Link: http://www.ncbi.nlm.nih.gov/gene/4239
